IgA binding
Macaca mulatta, Gene Ontology annotations

Binding to an immunoglobulin of an IgA isotype.

Identifier: GO:0019862
Parent terms: is a immunoglobulin binding
Aspect: molecular function
Evidence codes: IEA electronic annotation

Genes annotated directly (2):
- JCHAIN (joining chain of multimeric IgA and IgM): enables, IEA
- AMBP (alpha-1-microglobulin/bikunin precursor): enables, IEA
